# Lymphoma_Ghobrial05_77genes

Organism: Homo sapiens
Source: GeneSigDB
Tissue: Lymphoma
Study organism: Human
Platform: Custom cDNA Array
Source paper: PMID 15650054, Table31

Table 3. Higher than 1.3-fold change in at least 66% of the 6 MCL patients identified 77 proteins GTPase indicates guanosine triphosphatase; SLP76  SH2-containing leukocyte protein; and c-AMP  cyclic adenosine monophosphate.

Genes (54):
AKAP1, BIRC6, CANX, CASP7, CCND1, CDC25C, CDC34, CDH5, CHD3, CIT, CPE, CRK, CTBP2, DDX20, EIF4G1, ENAH, EPHX1, FADD, FUBP1, GOLGA2, GRB14, GSK3B, HSPE1, JAK1, KIF3B,
KPNB1, L1CAM, LAMB3, MCM6, MDM2, MLH1, MST1, NCOR2, NEUROG1, PER2, PPP1R2, PPP5C, PRKACA, PRKAR1B, PRKCI, PTEN, PTK2B, PTPN6, RAG1, RAP2B, SERPINB5, SRPK1, SSB, TBP, TFDP1,
TOP2A, TOP2B, TP73, TUBB
